Organism: Homo sapiens
Source: TFLink, small- and large-scale evidence (part 3 of 3)

Targets, continued:
REEP5, REEP6, REL, RELA, RELCH, RELL1, RELT, REN, REPIN1, REPS1, REPS2, RER1, RERE, RERG, RESF1, REST, RETREG1, RETREG2, RETREG3, RETSAT, REV1, REX1BD, REXO1, REXO2, REXO4,
RFC1, RFC2, RFC3, RFC5, RFESD, RFFL, RFLNA, RFNG, RFTN1, RFWD3, RFX1, RFX2, RFX3, RFX5, RFX7, RFX8, RFXANK, RGL1, RGL2, RGL4, RGMB, RGP1, RGPD8, RGS1, RGS10,
RGS12, RGS14, RGS16, RGS19, RGS2, RGS3, RGS5, RGS9, RGS9BP, RHBDD1, RHBDD2, RHBDD3, RHBDF1, RHBDF2, RHCE, RHEX, RHOB, RHOBTB1, RHOBTB2, RHOBTB3, RHOC, RHOF, RHOG, RHOH, RHOQ,
RHOT1, RHOT2, RIC8A, RIC8B, RICTOR, RIDA, RILP, RILPL1, RILPL2, RIMKLA, RIMKLB, RIMOC1, RING1, RINL, RINT1, RIOK1, RIOK2, RIOK3, RIOX1, RIOX2, RIPOR1, RIT1, RITA1, RLF, RLIG1,
RLIM, RMC1, RMDN1, RMDN2, RMDN3, RMI1, RMI2, RMND1, RMND5A, RMND5B, RMP64, RNASEH2B, RNASEH2C, RNASET2, RND2, RNF10, RNF103, RNF11, RNF111, RNF113A, RNF115, RNF121, RNF123, RNF125, RNF126,
RNF13, RNF135, RNF138, RNF14, RNF141, RNF144A, RNF144B, RNF145, RNF149, RNF150, RNF152, RNF166, RNF167, RNF168, RNF169, RNF181, RNF185, RNF187, RNF19A, RNF19B, RNF2, RNF20, RNF208, RNF213, RNF214,
RNF216, RNF220, RNF227, RNF24, RNF32, RNF34, RNF38, RNF4, RNF40, RNF44, RNF5, RNF6, RNF7, RNF8, RNFT1, RNFT2, RNGTT, RNH1, RNLS, RNMT, RNPC3, RNPEPL1, RNPS1, RO60, ROBO1,
ROBO3, ROCK1, ROGDI, ROM1, ROMO1, ROR2, RORA, RORC, RP1, RP2, RP9, RPA1, RPA2, RPA3, RPAIN, RPAP1, RPAP2, RPE, RPF1, RPGR, RPGRIP1, RPGRIP1L, RPH3AL, RPIA, RPL10,
RPL10A, RPL11, RPL12, RPL13, RPL13A, RPL17, RPL17-C18orf32, RPL18, RPL18A, RPL21, RPL22, RPL22L1, RPL23, RPL24, RPL26, RPL26L1, RPL27, RPL27A, RPL28, RPL29, RPL3, RPL31, RPL32, RPL35, RPL35A,
RPL36, RPL36AL, RPL37, RPL37A, RPL38, RPL39, RPL39L, RPL4, RPL41, RPL5, RPL6, RPL7, RPL7A, RPL7L1, RPL8, RPL9, RPLP1, RPLP2, RPN1, RPN2, RPP14, RPP21, RPP25L, RPP40, RPRD1A,
RPRD1B, RPRD2, RPRM, RPS10, RPS10-NUDT3, RPS11, RPS12, RPS15, RPS15A, RPS16, RPS17, RPS18, RPS19, RPS19BP1, RPS2, RPS20, RPS21, RPS23, RPS24, RPS25, RPS26, RPS27, RPS27A, RPS28, RPS29,
RPS3, RPS3A, RPS6, RPS6KA1, RPS6KA2, RPS6KA3, RPS6KA5, RPS7, RPS8, RPS9, RPSA, RPTOR, RPUSD1, RPUSD3, RPUSD4, RRAGA, RRAGC, RRAGD, RRAS, RRAS2, RRBP1, RREB1, RRM1, RRM2B, RRN3,
RRP1, RRP12, RRP15, RRP1B, RRP36, RRP7A, RRP9, RSAD1, RSAD2, RSBN1, RSBN1L, RSF1, RSL1D1, RSL24D1, RSPH1, RSPH14, RSPH3, RSRC1, RSRP1, RSU1, RTCA, RTCB, RTEL1, RTEL1-TNFRSF6B, RTF2,
RTKN2, RTL10, RTL8A, RTN4, RTN4R, RTRAF, RTTN, RUBCN, RUBCNL, RUFY1, RUFY2, RUFY3, RUFY4, RUMY1, RUMY2, RUNDC1, RUNDC3A, RUNDC3B, RUNX1, RUNX3, RUSC1, RUSC2, RUSF1, RUVBL1, RWDD1,
RWDD2A, RWDD2B, RWDD3, RXRB, RXYLT1, RYBP, RYK, S100A10, S100A11, S100A2, S100A4, S100A5, S100A6, S100PBP, S1PR4, SAAL1, SAC3D1, SACK1D, SACM1L, SACS, SAE1, SAFB, SAFB2, SAMD10, SAMD11,
SAMD15, SAMD4A, SAMD4B, SAMD8, SAMM50, SANBR, SAP130, SAP30BP, SAP30L, SAPCD2, SAR1A, SAR1B, SARAF, SARM1, SARNP, SARS1, SARS2, SART1, SART3, SASS6, SAT1, SAT2, SATB1, SAXO1, SAXO2,
SAXO5, SAYSD1, SBDS, SBK1, SBNO1, SBNO2, SC5D, SCAF1, SCAF11, SCAF4, SCAF8, SCAI, SCAMP1, SCAMP2, SCAMP3, SCAMP4, SCAMP5, SCAND1, SCAP, SCAPER, SCARB1, SCARB2, SCD, SCFD1, SCFD2,
SCLT1, SCLY, SCML1, SCN1B, SCN8A, SCNM1, SCO1, SCO2, SCRIB, SCRN1, SCRN2, SCRN3, SCRT1, SCUBE1, SCYL1, SCYL2, SCYL3, SDAD1, SDC1, SDC3, SDCCAG8, SDE2, SDF2L1, SDHAF1, SDHAF2,
SDHAF3, SDHB, SDHC, SDHD, SDK1, SDR39U1, SDR42E1, SEC11A, SEC11C, SEC13, SEC14L1, SEC14L5, SEC16A, SEC22A, SEC22B, SEC22C, SEC23A, SEC23B, SEC23IP, SEC24A, SEC24B, SEC24C, SEC31A, SEC61A1, SEC61A2,
SEC61B, SEC61G, SEC62, SEC63, SECISBP2, SECISBP2L, SECTM1, SEH1L, SEL1L, SELENOF, SELENOH, SELENOI, SELENOK, SELENOM, SELENOO, SELENOS, SELENOW, SEMA3B, SEMA3D, SEMA3F, SEMA4B, SEMA4D, SEMA6B, SEMA6D, SENP1,
SENP2, SENP3, SENP5, SENP7, SEPHS1, SEPSECS, SEPTIN1, SEPTIN2, SEPTIN4, SEPTIN5, SEPTIN6, SEPTIN9, SERAC1, SERF2, SERGEF, SERINC3, SERINC5, SERP1, SERP2, SERPINB1, SERPINB9, SERPINE2, SERPINI1, SERTAD2, SERTAD3,
SERTAD4, SESN1, SESN2, SESN3, SESTD1, SET, SETBP1, SETD1A, SETD2, SETD3, SETD5, SETD6, SETD9, SETDB1, SETDB2, SETMAR, SETX, SEZ6, SEZ6L2, SF1, SF3A1, SF3A2, SF3A3, SF3B1, SF3B2,
SF3B3, SF3B4, SF3B6, SFMBT1, SFPQ, SFR1, SFSWAP, SFT2D1, SFT2D2, SFTA2, SFXN2, SFXN4, SFXN5, SGK1, SGK3, SGMS1, SGO1, SGO2, SGPL1, SGPP1, SGSM1, SGSM2, SGSM3, SGTA, SH2B1,
SH2B3, SH2D2A, SH2D3C, SH2D6, SH3BGR, SH3BGRL, SH3BGRL3, SH3BP1, SH3BP2, SH3BP5L, SH3GL1, SH3GLB1, SH3GLB2, SH3KBP1, SH3RF1, SH3TC1, SHARPIN, SHB, SHBG, SHC1, SHC2, SHC4, SHCBP1, SHISA5, SHKBP1,
SHLD1, SHLD2, SHLD3, SHOC2, SHPK, SHPRH, SHQ1, SIAE, SIAH1, SIAH2, SIDT2, SIGIRR, SIGLEC15, SIGMAR1, SIK2, SIK3, SIKE1, SIL1, SIMC1, SIN3A, SIN3B, SINHCAF, SIPA1, SIPA1L1, SIRAL1,
SIRAL2, SIRT1, SIRT3, SIRT4, SIRT5, SIRT6, SIRT7, SIT1, SIVA1, SIX5, SKA1, SKA2, SKA3, SKI, SKIC2, SKIC3, SKIC8, SKIDA1, SKIL, SKP1, SKP2, SLA, SLAIN1, SLBP, SLC10A3,
SLC11A2, SLC12A2, SLC12A4, SLC12A6, SLC12A9, SLC15A4, SLC16A1, SLC16A10, SLC16A2, SLC16A3, SLC16A6, SLC16A7, SLC17A5, SLC19A2, SLC1A4, SLC20A2, SLC22A4, SLC22A5, SLC24A1, SLC25A1, SLC25A11, SLC25A12, SLC25A14, SLC25A15, SLC25A16,
SLC25A19, SLC25A20, SLC25A22, SLC25A23, SLC25A24, SLC25A25, SLC25A28, SLC25A3, SLC25A32, SLC25A35, SLC25A36, SLC25A37, SLC25A39, SLC25A4, SLC25A40, SLC25A42, SLC25A44, SLC25A45, SLC25A46, SLC25A5, SLC25A51, SLC25A53, SLC25A6, SLC26A11, SLC26A2,
SLC26A6, SLC27A1, SLC27A3, SLC27A4, SLC27A5, SLC29A1, SLC29A3, SLC2A1, SLC2A11, SLC2A13, SLC2A4, SLC2A6, SLC2A9, SLC30A1, SLC30A2, SLC30A4, SLC30A5, SLC30A6, SLC30A7, SLC30A9, SLC31A1, SLC31A2, SLC33A1, SLC33A2, SLC35A1,
SLC35A2, SLC35A3, SLC35A4, SLC35A5, SLC35B1, SLC35B2, SLC35B3, SLC35B4, SLC35C1, SLC35D1, SLC35D4, SLC35E1, SLC35E2A, SLC35E2B, SLC35E4, SLC35F1, SLC35F2, SLC35F6, SLC35H1, SLC36A1, SLC36A4, SLC37A3, SLC38A10, SLC38A12, SLC38A2,
SLC38A6, SLC38A9, SLC39A11, SLC39A13, SLC39A14, SLC39A3, SLC39A6, SLC39A8, SLC39A9, SLC3A2, SLC40A1, SLC41A1, SLC41A2, SLC41A3, SLC43A2, SLC44A1, SLC45A4, SLC46A3, SLC48A1, SLC49A4, SLC4A1AP, SLC4A2, SLC4A3, SLC4A4, SLC4A7,
SLC4A8, SLC50A1, SLC52A2, SLC5A3, SLC5A6, SLC60A1, SLC61A1, SLC66A2, SLC66A3, SLC67A1, SLC67A2, SLC68A1, SLC6A20, SLC6A6, SLC71A1, SLC71A2, SLC71A3P, SLC75A1, SLC7A1, SLC7A11, SLC7A4, SLC7A6, SLC7A6OS, SLC7A7, SLC8A1,
SLC8B1, SLC9A1, SLC9A6, SLC9A8, SLC9B1, SLC9B2, SLC9D1, SLCO4A1, SLCO4C1, SLF2, SLFN12L, SLFN13, SLFN5, SLIRP, SLIRP-OT1, SLIT1, SLK, SLTM, SLU7, SLX4, SLX4IP, SLX9, SMAD4, SMAD5, SMAD6,
SMAGP, SMAP1, SMAP2, SMARCA2, SMARCA4, SMARCA5, SMARCAD1, SMARCAL1, SMARCB1, SMARCC2, SMARCD1, SMARCD2, SMARCD3, SMARCE1, SMC2, SMC3, SMC4, SMC5, SMC6, SMCHD1, SMCO4, SMCR8, SMDT1, SMG1, SMG5,
SMG6, SMG7, SMG8, SMG9, SMIM10L1, SMIM12, SMIM14, SMIM15, SMIM20, SMIM24, SMIM26, SMIM29, SMIM7, SMIM8, SMKR1, SMNDC1, SMO, SMPD1, SMPD2, SMPD3, SMPD4, SMTN, SMU1, SMUG1, SMURF1,
SMURF2, SMYD2, SMYD3, SMYD4, SMYD5, SNAI1, SNAP23, SNAP29, SNAP47, SNAPC1, SNAPC2, SNAPC3, SNAPC4, SNAPC5, SNAPIN, SNCA, SNIP1, SNRK, SNRNP200, SNRNP25, SNRNP35, SNRNP40, SNRNP48, SNRNP70, SNRPA,
SNRPB, SNRPD2, SNRPD3, SNRPE, SNRPF, SNRPG, SNTB2, SNTG2, SNU13, SNUPN, SNX1, SNX10, SNX12, SNX13, SNX14, SNX15, SNX17, SNX18, SNX19, SNX20, SNX25, SNX27, SNX29, SNX3, SNX30,
SNX32, SNX4, SNX6, SNX8, SNX9, SOAT1, SOBP, SOCS1, SOCS2, SOCS3, SOCS4, SOCS5, SOCS7, SOD1, SOD2, SOHLH2, SON, SORBS1, SORCS2, SORL1, SORT1, SOS1, SOS2, SOX12, SOX7,
SOX8, SP1, SP100, SP2, SP3, SP4, SPA17, SPACA5, SPACA6, SPACA9, SPAG1, SPAG16, SPAG4, SPAG5, SPAG7, SPAG8, SPAG9, SPART, SPAST, SPATA1, SPATA13, SPATA2, SPATA20, SPATA24, SPATA2L,
SPATA33, SPATA4, SPATA6, SPATA7, SPATC1L, SPATS2, SPC24, SPC25, SPCS1, SPCS2, SPCS3, SPDYA, SPECC1, SPECC1L, SPEN, SPG11, SPG21, SPG7, SPHK1, SPHK2, SPICE1, SPIDR, SPIN1, SPIN2B, SPINDOC,
SPINT2, SPIRE1, SPIRE2, SPMIP4, SPMIP8, SPNS1, SPNS3, SPOCD1, SPOCK1, SPOCK3, SPON2, SPOPL, SPP1, SPPL2A, SPPL2B, SPPL3, SPRED1, SPRED2, SPRING, SPRTN, SPRY1, SPRYD4, SPRYD7, SPSB2, SPSB3,
SPSB4, SPTB, SPTBN1, SPTBN4, SPTLC1, SPTLC2, SPTSSA, SPTY2D1, SQLE, SQSTM1, SRA1, SRBD1, SRC, SRCAP, SRCIN1, SRD5A1, SREBF1, SREBF2, SREK1, SREK1IP1, SRF, SRFBP1, SRGAP1, SRGAP2, SRGAP2C,
SRGAP3, SRI, SRM, SRP14, SRP54, SRP68, SRP72, SRP9, SRPK1, SRPRA, SRPRB, SRR, SRRD, SRRM2, SRRM3, SRRM5, SRRT, SRSF1, SRSF10, SRSF11, SRSF2, SRSF3, SRSF4, SRSF5, SRSF6,
SRSF9, SRXN1, SS18, SS18L1, SS18L2, SSB, SSBP1, SSBP2, SSBP3, SSH2, SSR1, SSR3, SSR4, SSU72, ST20, ST3GAL1, ST3GAL2, ST3GAL3, ST3GAL5, ST3GAL6, ST6GAL1, ST6GALNAC3, ST6GALNAC6, ST7L, ST8SIA4,
ST8SIA6, STAG1, STAG2, STAG3, STAM, STAM2, STAMBP, STAP2, STARD10, STARD3, STARD3NL, STARD4, STARD7, STARD9, STAT1, STAT2, STAT3, STAT5A, STAT5B, STAT6, STAU1, STAU2, STC2, STEAP1B, STIL,
STIM1, STIM2, STIMATE, STIMATE-MUSTN1, STING1, STK10, STK11, STK11IP, STK16, STK17A, STK17B, STK25, STK26, STK32C, STK33, STK38, STK38L, STK4, STK40, STKLD1, STMN1, STMN3, STMP1, STN1, STOM,
STOML1, STOML2, STOX1, STPG1, STPG2, STRADA, STRADB, STRAP, STRBP, STRIP2, STRN, STRN3, STRN4, STT3A, STT3B, STUB1, STX10, STX16, STX16-NPEPL1, STX18, STX2, STX3, STX6, STX8, STXBP1,
STXBP2, STXBP3, STXBP4, STXBP5, STYK1, STYX, STYXL1, SUB1, SUCLG1, SUCLG2, SUCO, SUDS3, SUGCT, SUGP1, SUGP2, SUGT1, SULT1A1, SUMF1, SUMF2, SUMO2, SUMO3, SUN1, SUN2, SUPT20H, SUPT3H,
SUPT4H1, SUPT5H, SUPT7L, SUPV3L1, SURF1, SURF2, SURF4, SURF6, SUSD1, SUSD6, SUV39H2, SVBP, SVIL, SVIP, SWI5, SWSAP1, SWT1, SYAP1, SYCE1L, SYCE2, SYCE3, SYCP2, SYDE2, SYF2, SYK,
SYMPK, SYN1, SYNCRIP, SYNDIG1L, SYNE1, SYNE2, SYNGAP1, SYNGR1, SYNGR2, SYNGR4, SYNJ1, SYNJ2, SYNRG, SYP, SYPL1, SYT12, SYT5, SYT7, SYTL1, SYTL3, SYVN1, SZRD1, SZT2, TAB1, TAB2,
TAB3, TACC1, TACC3, TACO1, TADA1, TADA2B, TADA3, TAF1, TAF11, TAF12, TAF13, TAF15, TAF1A, TAF1B, TAF1C, TAF1D, TAF3, TAF4B, TAF5, TAF5L, TAF6, TAF6L, TAF7, TAF8, TAF9,
TAFAZZIN, TAGAP, TAGLN2, TAMALIN, TANC1, TANGO2, TANK, TAOK1, TAOK2, TAOK3, TAP2, TAPBPL, TAPT1, TARBP2, TARDBP, TARS1, TARS2, TARS3, TAS1R1, TAS2R14, TASOR, TASOR2, TATDN1, TATDN3, TBATA,
TBC1D1, TBC1D10A, TBC1D10B, TBC1D10C, TBC1D13, TBC1D14, TBC1D15, TBC1D16, TBC1D17, TBC1D19, TBC1D2, TBC1D20, TBC1D22A, TBC1D22B, TBC1D23, TBC1D24, TBC1D25, TBC1D2B, TBC1D32, TBC1D4, TBC1D5, TBC1D7, TBC1D8, TBC1D9B, TBCA,
TBCB, TBCC, TBCCD1, TBCD, TBCE, TBCEL, TBCK, TBK1, TBL1X, TBL1XR1, TBL2, TBL3, TBP, TBPL1, TBX6, TBXAS1, TCAF1, TCAF2C, TCEA1, TCEA2, TCEANC, TCEANC2, TCERG1, TCF12, TCF19,
TCF25, TCF3, TCF4, TCF7, TCF7L2, TCFL5, TCHP, TCOF1, TCP1, TCP11L1, TCP11L2, TCTN1, TCTN3, TDG, TDP1, TDP2, TDRD3, TDRD7, TDRKH, TEAD3, TECPR1, TECPR2, TECR, TEDC1, TEDC2,
TEF, TEFM, TELO2, TEN1, TENM3, TENT2, TENT4A, TENT4B, TENT5A, TENT5C, TEPSIN, TERF1, TERF2, TERF2IP, TES, TESC, TESMIN, TESPA1, TET2, TET3, TEX10, TEX14, TEX22, TEX261, TEX264,
TEX30, TEX38, TEX9, TFAM, TFAP2A, TFAP4, TFB1M, TFB2M, TFCP2, TFDP1, TFDP2, TFG, TFIP11, TFPT, TFRC, TGDS, TGFA, TGFB1, TGFBR3, TGFBRAP1, TGIF1, TGIF2, TGOLN2, TGS1, THADA,
THAP1, THAP10, THAP12, THAP2, THAP3, THAP4, THAP6, THAP7, THAP8, THAP9, THBS1, THEM4, THEM6, THG1L, THNSL1, THOC1, THOC2, THOC5, THOC6, THOC7, THOP1, THRA, THRAP3, THSD4, THTPA,
THUMPD1, THUMPD3, THYN1, TIA1, TIAL1, TIAM1, TICAM1, TICAM2, TIFA, TIGAR, TIGD1, TIGD2, TIGD3, TIGD4, TIGD5, TIGD6, TIGD7, TIMCC, TIMELESS, TIMM10, TIMM10B, TIMM13, TIMM17A, TIMM22, TIMM23,
TIMM23B, TIMM29, TIMM44, TIMM50, TIMM8A, TIMM8B, TIMMDC1, TINF2, TIPARP, TIPE1, TIPIN, TIPRL, TJAP1, TJP2, TJP3, TK1, TK2, TKFC, TLCD1, TLCD3B, TLE1, TLE3, TLE4, TLK1, TLK2,
TLN1, TLN2, TLNRD1, TLR9, TM2D1, TM2D2, TM2D3, TM6SF1, TM7SF2, TM7SF3, TM9SF1, TM9SF2, TM9SF3, TMA16, TMA7, TMBIM4, TMBIM6, TMC4, TMC6, TMC8, TMCC1, TMCO1, TMCO4, TMCO6, TMED1,
TMED10, TMED2, TMED3, TMED5, TMED7, TMED8, TMED9, TMEM101, TMEM102, TMEM107, TMEM11, TMEM115, TMEM117, TMEM120A, TMEM120B, TMEM123, TMEM126A, TMEM127, TMEM128, TMEM129, TMEM131, TMEM134, TMEM135, TMEM138, TMEM141,
TMEM143, TMEM145, TMEM147, TMEM14A, TMEM14B, TMEM14C, TMEM154, TMEM160, TMEM161A, TMEM161B, TMEM165, TMEM167A, TMEM167B, TMEM168, TMEM170A, TMEM170B, TMEM175, TMEM177, TMEM179B, TMEM18, TMEM181, TMEM182, TMEM183A, TMEM184A, TMEM184B,
TMEM184C, TMEM186, TMEM187, TMEM192, TMEM198, TMEM201, TMEM203, TMEM205, TMEM208, TMEM209, TMEM214, TMEM216, TMEM217, TMEM218, TMEM219, TMEM220, TMEM222, TMEM223, TMEM225B, TMEM229B, TMEM231, TMEM232, TMEM237, TMEM242, TMEM245,
TMEM248, TMEM256, TMEM256-PLSCR3, TMEM258, TMEM260, TMEM263, TMEM267, TMEM33, TMEM35B, TMEM38A, TMEM38B, TMEM39A, TMEM39B, TMEM41A, TMEM41B, TMEM42, TMEM43, TMEM44, TMEM45A, TMEM50A, TMEM50B, TMEM52, TMEM53, TMEM59, TMEM60,
TMEM63A, TMEM63C, TMEM65, TMEM67, TMEM68, TMEM69, TMEM70, TMEM71, TMEM79, TMEM80, TMEM87B, TMEM91, TMEM94, TMEM9B, TMIGD2, TMOD2, TMPO, TMPPE, TMSB10, TMTC2, TMUB1, TMUB2, TMX1, TMX2, TMX3,
TMX4, TNFAIP1, TNFAIP3, TNFAIP8, TNFRSF10A, TNFRSF10B, TNFRSF11A, TNFRSF13C, TNFRSF14, TNFRSF21, TNFRSF4, TNFRSF6B, TNIK, TNIP2, TNK1, TNK2, TNKS, TNNI3K, TNPO1, TNPO2, TNPO3, TNRC18, TNRC6A, TNRC6B, TNRC6C,
TNS2, TOB1, TOB2, TOE1, TOLLIP, TOM1, TOMM20L, TOMM22, TOMM34, TOMM40, TOMM5, TOMM6, TONSL, TOP1, TOP2A, TOP2B, TOP3A, TOP3B, TOP6BL, TOPORS, TOR1A, TOR1AIP1, TOR1B, TOR2A, TOR3A,
TOX, TOX4, TP53, TP53BP1, TP53BP2, TP53I13, TP53I3, TP53INP1, TP53INP2, TP53RK, TPCN1, TPCN2, TPD52, TPD52L1, TPD52L2, TPGS1, TPGS2, TPK1, TPM1, TPM3, TPMT, TPP2, TPR, TPRA1, TPRG1L,
TPRKB, TPRN, TPST1, TPT1, TRA2A, TRA2B, TRABD, TRABD2A, TRADD, TRAF2, TRAF3, TRAF3IP2, TRAF3IP3, TRAF4, TRAF6, TRAF7, TRAFD1, TRAIP, TRAK1, TRAK2, TRAM1, TRAM2, TRANK1, TRAP1, TRAPPC1,
TRAPPC10, TRAPPC12, TRAPPC13, TRAPPC14, TRAPPC2, TRAPPC2B, TRAPPC2L, TRAPPC3, TRAPPC4, TRAPPC5, TRAPPC6A, TRAPPC6B, TRAPPC8, TRAPPC9, TRAV22, TRBJ1-1, TRBJ1-2, TRBV13, TRBV27, TRDMT1, TREML2, TRERF1, TREX1, TREX2, TRIAP1,
TRIB1, TRIB2, TRIB3, TRIM13, TRIM16, TRIM16L, TRIM23, TRIM24, TRIM25, TRIM26, TRIM28, TRIM3, TRIM33, TRIM35, TRIM36, TRIM39, TRIM4, TRIM41, TRIM44, TRIM45, TRIM46, TRIM47, TRIM52, TRIM59, TRIM62,
TRIM65, TRIM67, TRIM8, TRIM9, TRIOBP, TRIP10, TRIP11, TRIP12, TRIP13, TRIP4, TRIQK, TRIR, TRIT1, TRMO, TRMT10A, TRMT10B, TRMT10C, TRMT112, TRMT13, TRMT1L, TRMT2A, TRMT44, TRMT5, TRMT6, TRMT61B,
TRMU, TRNAU1AP, TRNT1, TROAP, TRPC4AP, TRPM2, TRPM4, TRPM7, TRUB2, TSC1, TSC2, TSC22D1, TSC22D2, TSC22D4, TSEN15, TSEN2, TSEN34, TSEN54, TSFM, TSG101, TSGA10, TSHR, TSKU, TSLIG1, TSLIG2,
TSLIG3B, TSLIG3C, TSN, TSNARE1, TSNAX, TSNAX-DISC1, TSNAXIP1, TSPAN11, TSPAN15, TSPAN17, TSPAN3, TSPAN32, TSPAN33, TSPAN4, TSPAN5, TSPO, TSPYL1, TSPYL2, TSR1, TSR3, TSSC4, TSSK3, TSSK6, TST, TSTD1,
TSTD2, TSTD3P, TTBK1, TTC1, TTC12, TTC13, TTC14, TTC16, TTC19, TTC21A, TTC21B, TTC23, TTC23L, TTC24, TTC27, TTC29, TTC3, TTC32, TTC33, TTC38, TTC39C, TTC4, TTC5, TTC7A, TTC7B,
TTC8, TTC9C, TTF1, TTF2, TTI1, TTI2, TTK, TTL, TTLL1, TTLL11, TTLL12, TTLL4, TTLL5, TTLL6, TTLL9, TTPAL, TTYH3, TUBA1B, TUBA1C, TUBA4A, TUBA4B, TUBB, TUBB2A, TUBB4B, TUBE1,
TUBG1, TUBGCP2, TUBGCP3, TUBGCP5, TUBGCP6, TUFM, TUFT1, TULP4, TUNAR, TUSC2, TUT1, TUT4, TUT7, TVP23B, TVP23C, TWF1, TWF2, TXLNA, TXLNG, TXN, TXN2, TXNDC11, TXNDC12, TXNDC15, TXNDC16,
TXNDC17, TXNDC9, TXNIP, TXNL1, TXNL4A, TXNL4B, TXNRD1, TXNRD2, TYK2, TYSND1, TYW1, TYW1B, TYW2, TYW3, TYW5, TZMP1, U2AF2, U2SURP, UAP1, UBA1, UBA2, UBA5, UBA52, UBA6, UBAC1,
UBAC2, UBALD1, UBALD2, UBAP1, UBAP2, UBAP2L, UBASH3B, UBB, UBC, UBE2A, UBE2B, UBE2D2, UBE2D3, UBE2D4, UBE2E1, UBE2E3, UBE2F, UBE2F-SCLY, UBE2G1, UBE2G2, UBE2H, UBE2I, UBE2J2, UBE2K, UBE2L3,
UBE2L5, UBE2L6, UBE2M, UBE2N, UBE2O, UBE2Q1, UBE2Q2, UBE2R2, UBE2S, UBE2T, UBE2V1, UBE2V2, UBE2W, UBE2Z, UBE3A, UBE3B, UBE4A, UBE4B, UBFD1, UBIAD1, UBL3, UBL5, UBL7, UBN1, UBN2,
UBOX5, UBP1, UBQLN1, UBQLN4, UBR1, UBR3, UBR4, UBR5, UBR7, UBTD1, UBTD2, UBTF, UBXN1, UBXN11, UBXN2A, UBXN2B, UBXN4, UBXN6, UBXN7, UBXN8, UCHL3, UCHL5, UCK1, UCP2, UEVLD,
UFC1, UFD1, UFL1, UFM1, UFSP1, UGCG, UGDH, UGGT1, UGP2, UHRF2, UIMC1, ULBP1, ULBP2, ULK1, ULK3, ULK4, UMAD1, UMODL1, UNC119, UNC119B, UNC45A, UNC50, UNC5A, UNC5B, UNK,
UNKL, UPF1, UPF2, UPF3A, UPP1, UPP2, UQCC4, UQCC6, UQCR10, UQCR11, UQCRB, UQCRC1, UQCRC2, UQCRH, URB1, URB2, URGCP, URI1, URM1, UROD, UROS, USE1, USF1, USF2, USF3,
USHBP1, USO1, USP1, USP10, USP11, USP12, USP13, USP14, USP16, USP18, USP19, USP2, USP20, USP21, USP22, USP25, USP27X, USP28, USP3, USP30, USP31, USP32, USP33, USP34, USP35,
USP36, USP37, USP38, USP39, USP4, USP40, USP42, USP44, USP48, USP49, USP5, USP51, USP53, USP6NL, USP7, USP8, USP9X, USPL1, UTP15, UTP23, UTP25, UTP3, UTP4, UTP6, UTRN,
UTS2B, UVRAG, UVSSA, UXT, VAC14, VAMP1, VAMP4, VAMP7, VAMP8, VANGL1, VANGL2, VAPA, VAPB, VARS1, VASH1, VASH2, VASP, VAT1, VAV1, VAV2, VAV3, VCF1, VCF2, VCPKMT, VDAC1,
VDAC2, VDAC3, VEGFA, VEGFB, VEZF1, VEZT, VGF, VGLL3, VGLL4, VHL, VIM, VIPAS39, VIPR2, VIRMA, VKORC1, VKORC1L1, VMA12, VMAC, VMP1, VOPP1, VPS11, VPS13B, VPS13C, VPS13D, VPS16,
VPS18, VPS25, VPS26A, VPS26B, VPS26C, VPS28, VPS29, VPS33A, VPS33B, VPS35L, VPS36, VPS37A, VPS37B, VPS37C, VPS37D, VPS45, VPS4A, VPS50, VPS51, VPS52, VPS53, VPS54, VPS72, VPS9D1, VRK2,
VRK3, VRTN, VSIG8, VSIR, VTA1, VTI1A, VTI1B, VWA5B2, VWA8, VWCE, WAC, WAPL, WARS1, WAS, WASF1, WASF2, WASHC2A, WASHC2C, WASHC3, WASHC4, WASHC5, WASL, WBP1, WBP11, WBP1L,
WBP2, WBP2NL, WBP4, WDCP, WDFY2, WDHD1, WDPCP, WDR1, WDR11, WDR12, WDR13, WDR17, WDR18, WDR19, WDR24, WDR25, WDR26, WDR27, WDR3, WDR31, WDR35, WDR36, WDR37, WDR38, WDR4,
WDR41, WDR43, WDR44, WDR45, WDR45B, WDR46, WDR48, WDR5, WDR53, WDR54, WDR55, WDR5B, WDR62, WDR7, WDR70, WDR73, WDR74, WDR75, WDR76, WDR77, WDR81, WDR82, WDR83, WDR83OS, WDR89,
WDR90, WDR91, WDSUB1, WDTC1, WEE1, WFDC3, WFIKKN1, WFS1, WHAMM, WHRN, WIPF2, WIPI1, WIPI2, WIZ, WNT1, WNT10A, WNT2B, WRAP53, WRAP73, WRNIP1, WSB1, WTAP, WWC2, WWC3, WWP1,
XBP1, XIRP2, XKR5, XPO1, XPO4, XPO5, XPO6, XPO7, XPOT, XRCC1, XRCC2, XRCC4, XRCC5, XRN1, XRRA1, XTBD1, XXYLT1, XYLB, XYLT1, YAE1, YAF2, YAP1, YARS1, YBEY, YBX1,
YBX2, YBX3, YDJC, YEATS2, YES1, YIF1A, YIF1B, YIPF1, YIPF2, YIPF3, YIPF4, YIPF5, YIPF6, YJU2, YJU2B, YKT6, YLPM1, YME1L1, YOD1, YPEL1, YPEL2, YPEL3, YPEL5, YRDC, YTHDC1,
YTHDF1, YTHDF2, YTHDF3, YWHAB, YWHAE, YWHAG, YWHAH, YWHAQ, YWHAZ, YY1, YY1AP1, ZAR1L, ZBBX, ZBED1, ZBED4, ZBED5, ZBED6, ZBED8, ZBED8L, ZBP1, ZBTB1, ZBTB10, ZBTB11, ZBTB12, ZBTB14,
ZBTB17, ZBTB18, ZBTB20, ZBTB21, ZBTB22, ZBTB24, ZBTB25, ZBTB26, ZBTB3, ZBTB33, ZBTB34, ZBTB35, ZBTB37, ZBTB38, ZBTB39, ZBTB4, ZBTB40, ZBTB41, ZBTB42, ZBTB44, ZBTB45, ZBTB48, ZBTB49, ZBTB5, ZBTB6,
ZBTB7B, ZBTB8A, ZBTB9, ZC2HC1C, ZC3H10, ZC3H11A, ZC3H12A, ZC3H13, ZC3H15, ZC3H18, ZC3H3, ZC3H4, ZC3H6, ZC3H7A, ZC3H7B, ZC3H8, ZC3HAV1, ZC3HAV1L, ZC3HC1, ZC4H2, ZCCHC14, ZCCHC17, ZCCHC18, ZCCHC2, ZCCHC24,
ZCCHC4, ZCCHC9, ZCWPW2, ZDHHC12, ZDHHC13, ZDHHC14, ZDHHC15, ZDHHC16, ZDHHC17, ZDHHC18, ZDHHC21, ZDHHC24, ZDHHC4, ZDHHC5, ZDHHC6, ZDHHC7, ZDHHC8, ZEB1, ZEB2, ZER1, ZFAND1, ZFAND2A, ZFAND2B, ZFAND3, ZFAND4,
ZFAND5, ZFAND6, ZFAT, ZFC3H1, ZFHX2, ZFP1, ZFP14, ZFP30, ZFP36L2, ZFP41, ZFP69B, ZFP90, ZFPL1, ZFPM1, ZFPM2, ZFTA, ZFTRAF1, ZFX, ZFY, ZFYVE16, ZFYVE19, ZFYVE27, ZFYVE28, ZFYVE9, ZGPAT,
ZGRF1, ZHX1, ZHX1-C8orf76, ZHX2, ZHX3, ZIC2, ZIK1, ZKSCAN1, ZKSCAN2, ZKSCAN3, ZKSCAN4, ZKSCAN5, ZKSCAN7, ZKSCAN8, ZMAT1, ZMAT5, ZMIZ1, ZMIZ2, ZMPSTE24, ZMYM1, ZMYM2, ZMYM3, ZMYM4, ZMYM5, ZMYM6,
ZMYND11, ZMYND12, ZMYND19, ZMYND8, ZNF10, ZNF101, ZNF106, ZNF107, ZNF12, ZNF121, ZNF132, ZNF134, ZNF135, ZNF136, ZNF138, ZNF140, ZNF141, ZNF142, ZNF143, ZNF146, ZNF148, ZNF16, ZNF160, ZNF165, ZNF174,
ZNF177, ZNF18, ZNF180, ZNF181, ZNF182, ZNF184, ZNF189, ZNF19, ZNF195, ZNF197, ZNF2, ZNF200, ZNF202, ZNF205, ZNF211, ZNF212, ZNF213, ZNF217, ZNF219, ZNF221, ZNF224, ZNF225, ZNF226, ZNF227, ZNF230,
ZNF234, ZNF235, ZNF239, ZNF24, ZNF25, ZNF250, ZNF256, ZNF260, ZNF264, ZNF266, ZNF268, ZNF274, ZNF275, ZNF276, ZNF277, ZNF28, ZNF280B, ZNF280C, ZNF280D, ZNF284, ZNF285, ZNF286A, ZNF286B, ZNF292, ZNF3,
ZNF30, ZNF302, ZNF304, ZNF318, ZNF32, ZNF320, ZNF321P, ZNF322, ZNF324, ZNF324B, ZNF329, ZNF333, ZNF335, ZNF337, ZNF33B, ZNF341, ZNF343, ZNF346, ZNF347, ZNF350, ZNF354A, ZNF354C, ZNF362, ZNF367, ZNF382,
ZNF383, ZNF384, ZNF385A, ZNF394, ZNF395, ZNF397, ZNF398, ZNF407, ZNF408, ZNF41, ZNF410, ZNF414, ZNF416, ZNF417, ZNF419, ZNF420, ZNF425, ZNF426, ZNF428, ZNF430, ZNF431, ZNF432, ZNF436, ZNF438, ZNF439,
ZNF44, ZNF440, ZNF441, ZNF442, ZNF444, ZNF445, ZNF446, ZNF45, ZNF451, ZNF460, ZNF468, ZNF471, ZNF473, ZNF48, ZNF484, ZNF485, ZNF487, ZNF488, ZNF490, ZNF493, ZNF497, ZNF500, ZNF501, ZNF511, ZNF511-PRAP1,
ZNF512, ZNF512B, ZNF513, ZNF514, ZNF517, ZNF518A, ZNF518B, ZNF519, ZNF521, ZNF524, ZNF525, ZNF526, ZNF527, ZNF529, ZNF530, ZNF536, ZNF540, ZNF543, ZNF544, ZNF547, ZNF548, ZNF549, ZNF550, ZNF551, ZNF554,
ZNF555, ZNF557, ZNF559, ZNF561, ZNF562, ZNF565, ZNF566, ZNF567, ZNF568, ZNF569, ZNF57, ZNF570, ZNF572, ZNF573, ZNF574, ZNF575, ZNF576, ZNF579, ZNF580, ZNF581, ZNF584, ZNF585A, ZNF585B, ZNF586, ZNF587B,
ZNF592, ZNF593, ZNF594, ZNF596, ZNF597, ZNF598, ZNF599, ZNF600, ZNF607, ZNF608, ZNF609, ZNF610, ZNF611, ZNF616, ZNF619, ZNF622, ZNF623, ZNF624, ZNF627, ZNF628, ZNF629, ZNF638, ZNF639, ZNF641, ZNF644,
ZNF646, ZNF649, ZNF652, ZNF653, ZNF655, ZNF660, ZNF664, ZNF668, ZNF669, ZNF671, ZNF672, ZNF674, ZNF675, ZNF682, ZNF684, ZNF687, ZNF689, ZNF692, ZNF696, ZNF699, ZNF7, ZNF70, ZNF700, ZNF701, ZNF703,
ZNF704, ZNF707, ZNF708, ZNF71, ZNF710, ZNF711, ZNF713, ZNF714, ZNF717, ZNF718, ZNF721, ZNF724, ZNF726, ZNF736, ZNF74, ZNF740, ZNF746, ZNF75A, ZNF76, ZNF761, ZNF763, ZNF764, ZNF765, ZNF766, ZNF768,
ZNF77, ZNF770, ZNF771, ZNF773, ZNF774, ZNF775, ZNF778, ZNF780A, ZNF780B, ZNF781, ZNF783, ZNF785, ZNF786, ZNF787, ZNF788P, ZNF789, ZNF79, ZNF790, ZNF791, ZNF792, ZNF799, ZNF8, ZNF800, ZNF805, ZNF808,
ZNF81, ZNF813, ZNF814, ZNF816, ZNF821, ZNF827, ZNF829, ZNF83, ZNF830, ZNF837, ZNF839, ZNF84, ZNF845, ZNF846, ZNF850, ZNF852, ZNF865, ZNF875, ZNF879, ZNF891, ZNF91, ZNFX1, ZNG1B, ZNHIT1, ZNHIT3,
ZNRD2, ZNRF1, ZNRF2, ZNRF3, ZPR1, ZRANB3, ZSCAN12, ZSCAN16, ZSCAN18, ZSCAN2, ZSCAN21, ZSCAN22, ZSCAN23, ZSCAN25, ZSCAN26, ZSCAN29, ZSCAN30, ZSCAN31, ZSCAN32, ZSWIM6, ZSWIM7, ZSWIM8, ZSWIM9, ZW10, ZWILCH,
ZWINT, ZXDC, ZYG11A, ZYG11B, ZYX, ZZEF1, ZZZ3

Transcription factor: BCL11B (BCL11 transcription factor B)
